Gene set: Nucleoplasmic reticulum
Species: Homo sapiens
Database: Enrichr library Jensen COMPARTMENTS
Set type: proteins located in a subcellular compartment
Resource: http://compartments.jensenlab.org/

Genes (14):
- PVALB (parvalbumin)
- EIF2S1 (eukaryotic translation initiation factor 2 subunit alpha)
- PCYT1A (phosphate cytidylyltransferase 1A, choline)
- SNORD41 (small nucleolar RNA, C/D box 41)
- ITPR1 (inositol 1,4,5-trisphosphate receptor type 1)
- RACK1 (receptor for activated C kinase 1)
- HBA1 (hemoglobin subunit alpha 1)
- PHGDH (phosphoglycerate dehydrogenase)
- RYR2 (ryanodine receptor 2)
- PIH1D1 (PIH1 domain containing 1)
- ZMPSTE24 (zinc metallopeptidase STE24)
- DGAT2 (diacylglycerol O-acyltransferase 2)
- SREBF1 (sterol regulatory element binding transcription factor 1)
- LMNB1 (lamin B1)
